Organism: Homo sapiens
Source: ChEA3 tissue library, prostate
Content: genes co-expressed with the factor in samples of this tissue

Co-expressed genes (300):
TRPC3, SHOX2, GLRB, EN1, SUSD5, AC068134.10, ERFE, RP3-469D22.1, RP3-423B22.5, LDHC, ARL9, RRH, CTD-2228K2.1, SLC66A1LP, RP11-397E7.4, NMI, PTX3, PRSS44P, RPSAP19, C1GALT1C1L, HGFAC, ANXA2P1, RPSAP70, LEKR1, RP11-543B16.1,
CRYGS, ZIC4, CHST13, XRCC4, DDOST, RP11-1E1.2, HNRNPKP5, PRSS42P, NAT8B, CAPSL, CFAP184, AC021106.1, TCEAL7, ABCG2, RPS3AP6, ROPN1L, RP11-420C9.1, RP11-177C12.1, GPBAR1, KLKB1, CTD-2325A15.3, RP11-29O13.1, SMIM43, CYTL1, VAMP5,
RPS3AP5, PTGER4, RP11-299J3.6, TATDN2P3, NR1I2, OR8S1, RP11-555K12.1, RP11-80H18.3, SNHG33, OR6K2, RP11-114H7.1, RP11-573D15.1, RP11-1365D11.1, ANKDD1B, RPS27, RPS7P10, AC012358.4, NGF, NRROS, RP11-1134I14.2, HPSE, DKK2, DOK1, SPEM1, RBMXP4,
SETP20, C5orf34, FGFBP2, LRRC70, AC009060.2, NOP56P1, MGARP, GRIA4, SDHAP3, HDGFP1, TM4SF18, CRHBP, EEF1B2P3, RP11-379F4.1, RP11-434H6.2, IGSF21, KRT18P34, RP11-115L11.1, UQCRBP3, MND1, CMKLR2, RP11-40B20.1, STK32B, RASL11B, RPS7P1,
FAM124B, AADACP1, AC073476.1, CLDN14, SLC10A4, RP11-466G12.3, BBS12, FABP5P3, ZBTB49, RBP2, FAM53A, ATP5MC1P3, CD200R1, FAM86MP, CMTM8, BTLA, KBTBD12, BST1, RP11-231E6.3, VAX2, RP11-168A11.4, GYPE, FAM197Y7, SAMD11, TTC33,
S100Z, AC090602.2, CALU, KRT8P12, ZBTB12BP, TXK, ALX1, HLX, SGTB, RPL15P3, CD8B, RP11-570J4.2, AC004453.8, RPL7P32, SNX24, LINC02693, RP11-731D1.3, RP11-432M8.18, CR1L, P2RY12, PITX2, TAGLN2, EEF1A1P25, BTN2A3P, FBXO4,
CDH2, ADGRL4, FAHD2CP, AC008074.5, ID3, TMEM169, RP11-348H3.2, GLB1, GJC2, CHRNA9, LYPD1, CFAP96, ARL13B, DESI2, AC016753.1, RXRG, HLA-DRB9, TSPY4, MCIDAS, CCDC190, MTND4LP9, GUSBP4, RP11-490G8.1, LNP1, AC103563.3,
CD244, MAP6D1, RPL7P15, FGF2, OR1F2P, ASB1, BTC, S100A13, AC008268.2, UROC1, HES4, SSR2, RPS23, SNX25P1, RPS3AP26, SPEM2, SPINK8, RP11-175B9.3, RPS15P5, TMEM81, SPINK2, MSH2, DDX11L2, CTD-2124B8.2, CD1E,
PRG4, ZFAND2B, AC125238.3, PRSS50, PEA15, C1orf105, DYNLT2B, RP11-111H13.1, C4orf46, ESM1, RP11-570J4.1, PCDH15, COL6A4P2, CH17-13I23.3, ENSA, NKD2, RP11-641C17.2, ATP6V0CP3, AL137860.1, TAS2R1, AC109829.2, TNN, RTP5, HMGN2, RP11-1021N1.1,
CD8B2, MARCHF3, AIRE, FBLN7, IGSF10, BFSP2, RP11-218E15.1, SGCG, MAP1LC3BP1, PGBD1, PDCL3P4, XCL2, PROK2, AC018892.9, WDR53, FRG2C, SLC30A3, GGT8P, MORN2, GNLY, NPHP3-ACAD11, ITPRIPL1, RP11-501C14.7, IGHVIV-44-1, LINC02572,
PSIP1, ZNF425, IGHVII-44-2, AC103563.2, GP9, ZNF804A, KLHDC8B, ADAM23, HMGB1P3, MTND5P12, GAR1, CA10, AC093162.5, CCRL2, PAX7, SLC6A10P, EMC1, RPL7AP26, CDH18, C1QTNF2, ANXA5, RP11-686D22.7, EPHB1, RP11-534L20.4, METRNL,
RP4-612B18.3, ZNF501, RP11-401N16.2, WARS1, KCTD6, ACTR6, RP11-588F10.1, AC005517.3, CYP4F32P, ALPK2, HOXD1, TNIP2, MYL12BP2, H1-10, RETNLB, RNASEH1P2, REN, CTC-451P13.1, LOX, RP11-84O12.2, ADRA2B, RPL31P15, LRRC66, AANAT, SCN11A

Transcription factor: AHRR (aryl hydrocarbon receptor repressor)
